# respiratory growth: absent (2-hydroxypropanoic acid)

Organism: Saccharomyces cerevisiae S288C
Source: Saccharomyces Genome Database phenotype annotations

Genes whose perturbation gives this phenotype (1):
- FMP25 (Fmp25p): null, classical genetics, nonfermentable carbon source, respiratory deficiency is observed on lactate but nor on glycerol carbon source PMID:21168530

Parent terms: is a respiratory growth: absent
